Transcription factor: TWIST1 (twist family bHLH transcription factor 1) (part 2 of 3)
Species: Homo sapiens
Database: UniBind robust binding sites
Method: ChIP-seq peaks with a well-placed motif match, within 1000 bases of a transcription start site; from most of the collection's experiments

Genes with a site, most supported first, continued:
ENSG00000284626, ZNF774, BLM, CRTC3-AS1, MAN2A2, HDDC3, UNC45A, PRC1, ENSG00000289066, SLCO3A1, AC106028.3, RGMA, AC108457.1, ENSG00000258627, ENSG00000258754, ENSG00000289464, NR2F2-AS1, SYNM, ENSG00000259475, LYSMD4, AC084855.1, ADAMTS17, ENSG00000259579, AC015712.1, GCAWKR,
AC019254.1, SNRPA1, SNRPA1-DT, ENSG00000289271, LINC02348, TM2D3, ENSG00000289028, TARS3, RHBDF1, MPG, Z69720.1, HBA1, ENSG00000290010, HBQ1, FAM234A, ARHGDIG, PDIA2, MRPL28, MIR5587, PIGQ, NHLRC4, WFIKKN1, STUB1, STUB1-DT, ENSG00000279441,
JMJD8, Z97653.1, METRN, ANTKMT, MSLN, LMF1-AS1, LMF1, AC009041.1, SSTR5, SSTR5-AS1, ENSG00000259910, BAIAP3, UNKL-AS1, PERCC1, ENSG00000279930, TELO2, ENSG00000280062, MAPK8IP3, AL031710.2, NUBP2, SPSB3, MSRB1, NOXO1, GFER, SYNGR3,
AC005606.2, NHERF2, NTHL1, TSC2, RAB26, BRICD5, AC009065.7, ECI1, ABCA3, ABCA17P, CCNF, TEDC2-AS1, TBC1D24, ENSG00000260565, SRRM2, SRRM2-AS1, FLYWCH1-AS1, KREMEN2, PKMYT1, GREP1, ENSG00000289281, MMP25, AC108134.3, LOC124903629, AJ003147.1,
ZNF200, TIGD7, ZNF75A, NAA60, ENSG00000263212, DNASE1, TRAP1, TRIDDENT, ADCY9, TFAP4, CDIP1, NUDT16L1, SEPTIN12, SMIM22, ENSG00000285952, SEC14L5, ENSG00000260338, AC138420.1, RN7SL743P, ABAT, ENSG00000140650, TMEM186, CARHSP1, CARHSP1-DT, USP7-AS1,
AC027277.2, SOCS1, APOLTP, LITAF, ZC3H7A, GSPT1, ERCC4, MIR193BHG, MIR365A, AC009152.6, ENSG00000259929, TMC7, ENSG00000260430, VPS35L, GPRC5B, REXO5, ERI2, DCUN1D3, LYRM1, OTOA, EEF2K, USP31, COG7, LOC124903667, UBFD1,
EARS2, PALB2, DCTN5, PRKCB, LINC01567, AC133552.5, ZKSCAN2, ZKSCAN2-DT, IL21R-AS1, LOC100128079, XPO6, QPRT, SPN, MAZ, AC009133.4, ENSG00000238045, PAGR1, MVP, CDIPT, CDIPTOSP, AC120114.2, SEZ6L2, ASPHD1, HIRIP3, INO80E,
TLCD3B, ALDOA, AC093512.1, TBX6, YPEL3, YPEL3-DT, TBC1D10B, ZNF48, ZNF688, AC002310.2, ENSG00000260678, ENSG00000288983, PRR14, PHKG2, RNF40, CFAP119, ENSG00000280211, MIR762HG, MIR4519, HSD3B7, STX4, ZNF668, ZNF646, BCKDK, KAT8,
AC135050.5, PRSS8, ARMC5, RUSF1, RUSF1-DT, KRABD5, SHCBP1, VPS35, ORC6, MYLK3, HDIP1, DNAJA2, DNAJA2-DT, NETO2, ENSG00000260281, LONP2, N4BP1, ENSG00000289119, LOC105371240, ZNF423, AC027348.1, ADCY7, ENSG00000260249, AC007728.3, CHD9,
AKTIP, AC007497.1, RPGRIP1L, FTO, AC007907.1, IRX6, MMP2, LPCAT2, GNAO1-DT, AC007495.1, ENSG00000261439, OGFOD1, NUDT21, HERPUD1, CETP, NLRC5, CPNE2, ENSG00000260148, CX3CL1, CIAPIN1, COQ9, DOK4, ADGRG1, KIFC3, LOC388282,
USB1, ZNF319, ENSG00000260186, NDRG4, GOT2, ENSG00000245768, CDH11, ENSG00000260650, CMTM3, NAE1, PDP2, CES4A, ENSG00000289415, CBFB, B3GNT9, TRADD, FBXL8, HSF4, NOL3, ENSG00000262691, HSD11B2, AC009061.1, RIPOR1, AC027682.6, CTCF,
LOC100505942, AC027682.4, CENPT, THAP11, NUTF2, NRN1L, DPEP2, NFATC3, MIR6773, SLC7A6, AC099314.1, NIP7, COG8, CYB5B, WWP2, EXOSC6, RN7SL279P, AARS1, DDX19B, ST3GAL2, IL34, ENSG00000279569, MTSS2, ENSG00000279412, VAC14-AS1,
ENSG00000279123, ZNF23, ENSG00000247324, ZNF19, PHLPP2, AC009097.4, AP1G1, ATXN1L, ZNF821, AC009127.1, IST1, ENSG00000289937, ENSG00000280092, ZFHX3, AC116667.1, ENSG00000261227, GLG1, MLKL, FA2H, ZNRF1, AC099508.1, ZFP1, BCAR1, ENSG00000259992, AC009139.1,
WWOX, ATMIN, GCSH, ENSG00000260643, ENSG00000284512, PKD1L2, GAN, ENSG00000289067, CMIP, MIR6504, ENSG00000279681, AC099524.1, ENSG00000289733, AC099506.3, HSBP1, CDH13-AS2, ENSG00000288849, MLYCD, OSGIN1, MBTPS1, ENSG00000260018, WFDC1, MEAK7, COTL1, KIAA0513,
ENSG00000289551, CIBAR2, LINC02139, AC092275.1, GSE1-AS1, GSE1, CLMB, MTHFSD, FLJ30679, ENSG00000289423, FBXO31, MAP1LC3B, AC105429.1, KLHDC4, ENSG00000260498, AC126696.1, MIR6775, SLC7A5-AS1, ENSG00000260443, BANP, ENSG00000260420, AC134312.6, CYBA, SNAI3-AS1, RNF166,
CTU2, ENSG00000224888, APRT, GALNS, TRAPPC2L, CBFA2T3, ZNF778, ZNF778-DT, ANKRD11, ANKRD11-AS2, ENSG00000197912, VPS9D1-AS1, ENSG00000267048, TUBB3, DEF8, DBNDD1, DRC4, PRDM7, AC087392.5, AC144836.1, MYO1C, ENSG00000262445, DPH1, OVCA2, AC090617.10,
AC090617.1, LOC101927839, SMG6, ENSG00000278941, METTL16, ENSG00000272911, RAP1GAP2, AC027796.1, P2RX5, P2RX5-TAX1BP3, SPNS2, ENSG00000229782, ARRB2, CHRNE, SPAG7, AC004771.4, CAMTA2, AC004771.3, ENSG00000262678, KIF1C, INCA1, ENSG00000262495, ZFP3, ZFP3-DT, ZNF594,
ZNF594-DT, NLRP1, PIMREG, PITPNM3, TXNDC17, KIAA0753, LOC122526780, XAF1, ENSG00000279812, ACADVL, DLG4, GABARAP, ENSG00000279641, ELP5, CTDNEP1, SLC2A4, EIF5A, KCTD11, TMEM95, AC026954.3, PLSCR3, TMEM256, ENSG00000262481, NLGN2, FGF11,
ENSG00000272884, CD68, SOX15, SHBG, SAT2, DNAH2, ENSG00000288748, ENSG00000288929, CYB5D1, NAA38, CHD3, CNTROB, TRAPPC1, ALOXE3, ENSG00000288993, PER1, MIR4521, BORCS6, AURKB, PFAS, RANGRF, KRABD2, AC135178.4, MYH10, CFAP52,
STX8, USP43, AC118755.2, GAS7, SCO1, ADPRM, TMEM220, TMEM220-AS1, ENSG00000285220, ZNF18, ENSG00000289910, MAP2K4, RPL21P122, LINC02093, MIR548H3, HS3ST3A1, HS3ST3B1, PMP22, LOC124903931, ENSG00000279660, ENSG00000251537, AC005324.5, ADORA2B, TTC19, ZSWIM7,
ENSG00000239203, LINC03227, LINC02090, AC104024.3, MPRIP, AC104024.4, PLD6, AC055811.3, PEMT, SMCR5, MIR33B, SREBF1, ENSG00000280198, ALKBH5, AC087164.1, FLII, MIR6778, PRPSAP2, ENSG00000289213, B9D1, AC124066.1, MFAP4, ALDH3A1, AKAP10, SPECC1,
USP22, NATD1, ENSG00000289453, KCNJ12, LINC02693, LINC03146, TMEM97, SARM1, UNC119, BLTP2, TLCD1, AC010761.6, TRAF4, AC010761.2, AC010761.4, FAM222B, ERAL1, ENSG00000263709, MYO18A, NUFIP2, ENSG00000264031, TP53I13, ENSG00000290082, GIT1, AC104564.4,
ANKRD13B, CORO6, AC104564.2, ENSG00000263370, AC104564.5, SSH2, AC023389.1, EFCAB5, BLMH, CPD, GOSR1, CRLF3, NF1, MIR4733HG, MIR4733, RAB11FIP4, ENSG00000278977, MIR365BHG, AC007923.4, CDK5R1, ENSG00000263435, TMEM132E, ENSG00000264174, RAD51D, SLFN5,
SLFN12, AP2B1, RASL10B, LASP1, MIR6779, ENSG00000265460, TCAP, ORMDL3, LRRC3C, AC090844.2, GSDMA, PSMD3, MSL1, RARA, ENSG00000287644, ENSG00000278918, TOP2A, SMARCE1, AC073508.3, ENSG00000264488, KRT15, ENSG00000278954, GAST, ACLY, STAT5A,
STAT5B, STAT3, CAVIN1, NAGLU, ENSG00000266929, COASY, ENSG00000280183, TUBG1, RETREG3, TUBG2, ENSG00000267765, PTGES3L-AARSD1, RUNDC1, PTGES3L, VAT1, ETV4, DUSP3, MPP2, PYY, NAGS, LOC124904152, LSM12, G6PC3, HROB, ATXN7L3,
UBTF, AC003102.1, ENSG00000288877, RUNDC3A, GRN, FZD2, MEIOC, EFTUD2, DNAAF19, GFAP, NMT1, PLCD3, ACBD4, HEXIM2-AS2, ENSG00000267121, ENSG00000233483, ENSG00000267278, GOSR2, ENSG00000261886, ENSG00000262633, ENSG00000291209, ENSG00000262879, CDC27, ENSG00000263293, KPNB1,
KPNB1-DT, TBKBP1, OSBPL7, LRRC46, MRPL10, SCRN2, CDK5RAP3, AC018521.4, COPZ2, MIR152, NFE2L1, NFE2L1-DT, CBX1, ATP5MC1, SNF8, ENSG00000289021, ZNF652, ZNF652-AS1, NXPH3, AC027801.3, ITGA3, PICART1, ENSG00000250282, H1-9P, ENSG00000249406,
TMEM92-AS1, MRPL27, EME1, ACSF2, CACNA1G, CACNA1G-AS1, AC021491.3, LUC7L3, WFIKKN2, TOB1, TOB1-AS1, AC005920.1, AC005920.3, SPAG9, NME1-NME2, NME1, NME2, ENSG00000263252, TOM1L1, LOC101927389, TMEM100, SCPEP1, AKAP1, AKAP1-DT, MSI2,
ENSG00000264914, CUEDC1, AC015813.4, VEZF1, ENSG00000280233, AC015813.1, SRSF1, ENSG00000266086, DYNLL2, DYNLL2-DT, MKS1, LPO, LOC105371841, MTMR4, ENSG00000289147, SEPTIN4, LOC124904154, ENSG00000290039, RNVU1-34, AC025521.1, TRIM37, LOC124904039, PRR11, SKA2, GDPD1,
ENSG00000278863, MIR4729, CLTC, AC091271.1, HEATR6, ENSG00000267416, LOC100996660, AC025048.7, CA4, USP32, ENSG00000213228, BCAS3, AC005746.1, LINC02875, AC005901.1, MED13, ENSG00000289293, MRC2, LOC107985020, AC080038.2, AC005972.3, AC015923.1, CYB561, AC005828.5, ACE,
RNU6-288P, STRADA, SMARCD2, ICAM2, ERN1, ENSG00000289957, SNORD104, SNHG25, SNORA50C, ENSG00000281311, POLG2, RGS9, ENSG00000265883, CACNG5, CACNG4, ENSG00000289877, AC005544.1, HELZ, ENSG00000266473, NOL11, ENSG00000237854, LOC124904048, ENSG00000291214, AMZ2, AC005332.4,
ENSG00000290793, AC005332.1, SLC16A6, ARSG, WIPI1, PRKAR1A, ABCA6, ABCA5, MAP2K6, ENSG00000267653, KCNJ2, KCNJ2-AS1, ENSG00000227036, SLC39A11, COG1, VCF1, MTNAP1, CDC42EP4, SDK2, LINC02074, TTYH2, MGC16275, ENSG00000264659, RAB37, NHERF1,
ENSG00000266036, MIR3615, NAT9, SLC38A12, HID1, MRPL58, ATP5PD, KCTD2, ARMC7, SUMO2, SLC25A19, GRB2, MIR3678, TMEM94, CASKIN2, TSEN54, LLGL2, SMIM5, SAP30BP-AS1, GALK1, H3-3B, AC087289.5, TRIM65, AC087289.2, ACOX1,
TEN1, TEN1-CDK3, SRP68, UBALD2, PRPSAP1, SPHK1, AANAT, CYGB, SNORD1B, SNORD1A, ST6GALNAC2, ENSG00000267084, LOC105274304, MXRA7, AC005837.4, JMJD6, METTL23, ENSG00000267168, MFSD11, SRSF2, MGAT5B, LOC105371899, ENSG00000280122, SEC14L1, SEPTIN9,
AC111182.1, AC111182.2, LOC112268198, LOC400622, ENSG00000279572, AC021683.5, LINC01987, LINC01973, TNRC6C, TMC6, TMC8, SYNGR2, ENSG00000279886, ENSG00000267737, SOCS3, SOCS3-DT, PGS1, CYTH1, USP36, TIMP2, C1QTNF1, C1QTNF1-AS1, AC100791.2, LINC01978, TBC1D16,
AC100791.3, EIF4A3, ENSG00000279259, SLC26A11, SGSH, LOC124904076, AC127496.4, LOC400627, ENSG00000280351, BAIAP2, AC115099.1, PVALEF, CEP131, AC027601.4, SLC38A10, ENSG00000185168, TMEM105, AC110285.2, ENSG00000289913, ACTG1, ENSG00000289182, FSCN2, FAAP100, NPLOC4, PDE6G,
CCDC137, OXLD1, SLC25A10, MCRIP1, P4HB, AC145207.2, PCYT2, MAFG, MILIP, PYCR1, AC145207.7, ASPSCR1, LRRC45, CENPX, RAC3, FASN, CCDC57, AC132872.2, ENSG00000280407, AC132872.1, LINC01970, SECTM1, AC132938.1, TBCD, COLEC12,
CLUL1, TYMS, ENSG00000176912, AP001178.1, YES1, AP000894.4, NDC80, METTL4, EMILIN2, ENSG00000289061, LPIN2, TGIF1, ENSG00000177337, ENSG00000262001, DLGAP1-AS6, TWSG1, TWSG1-DT, AP001033.3, VAPA, LINC01255, GNAL, MPPE1, AP001269.4, ADGRA3P1, AP005264.1,
TUBB6, AFG3L2, PRELID3A, SPIRE1, PTPN2, AP005131.3, ROCK1, ESCO1, AC106037.3, MIB1, RBBP8, AC090912.1, MIR4741, CABLES1, AC011731.1, RIOK3, CABYR, OSBPL1A, IMPACT, TAF4B, CDH2, RNF125, ENSG00000263917, RNF138, ENSG00000265008,
DTNA, MAPRE2, ZNF396, FHOD3, SLC14A1, ATP5F1A, ARK2N, LOXHD1, IER3IP1, ENSG00000267228, ENSG00000286583, AC100778.1, AC100778.4, C18orf32, AC100778.3, MIR1539, ACAA2, SCARNA17, ENSG00000252139, ENSG00000267322, MYO5B, MBD1, CXXC1, ELAC1, ENSG00000267699,
MEX3C, MBD2, RAB27B, TCF4, AC022031.1, AC027584.1, WDR7, TXNL1, ONECUT2, NARS1, AC027097.2, NEDD4L, ALPK2, MALT1, MALT1-AS1, ZNF532, LMAN1, AC016229.1, AC010776.3, PMAIP1, ENSG00000267620, MC4R, AC105094.1, TNFRSF11A, AC064801.1,
PHLPP1, BCL2, KDSR, KDSR-DT, AC005909.2, CCDC102B, LOC100418959, DOK6, CBLN2, ZNF407, ZNF407-AS1, AC015819.5, PTGR3, ENSG00000264116, ZNF516, ZNF516-DT, AC123786.3, NFATC1, ENSG00000286186, SLC66A2, RBFA, TXNL4A, AC090360.1, ADNP2, SHC2,
TPGS1, ENSG00000266933, POLRMT, FSTL3, ENSG00000267530, LOC101928450, PTBP1, AC005391.1, GRIN3B, TMEM259, RNU6-2, ABCA7, ARHGAP45, SBNO2, ENSG00000267736, ATP5F1D, MIDN, CIRBP, NDUFS7, ENSG00000248015, GAMT, APC2, REEP6, PCSK4, MBD3,
TCF3, KLF16, SCAMP4, CSNK1G2, MKNK2, AP3D1, MIR1227, LINGO3, SPPL2B, LSM7, LINC01775, GADD45B, SGTA, ZNF556, TLE6, AC005262.2, GNA15-DT, NFIC, FZR1, ENSG00000267436, MFSD12, AC005786.2, HMG20B, GIPC3, TBXA2R,
CACTIN-AS1, APBA3, MRPL54, DAPK3, PIAS4, SHD, TMIGD2, FSD1, MPND, PLIN4, PLIN5, TIPE1, DPP9, ENSG00000290068, TICAM1, UHRF1, KDM4B, LOC105372253, CATSPERD, LONP1, DUS3L, NRTN, CAPS, AC104532.2, TRIP10,
ZNF557, MBD3L3, INSR, ARHGEF18, ENSG00000267852, ENSG00000267952, ZNF358, PNPLA6, PRR36, TGFBR3L, CTXN1, TIMM44, AC010336.8, AC022146.2, MARCHF2, HNRNPM, ENSG00000279827, ZNF414, ENSG00000267986, NFILZ, ZNF559, ZNF559-ZNF177, ZNF426, ZNF426-DT, ENSG00000266950,
ANGPTL6, PPAN, PPAN-P2RY11, EIF3G, S1PR2, ENSG00000167807, FDX2, TYK2, PDE4A, KEAP1, KRI1, CDKN2D, SLC44A2, QTRT1, DNM2, MIR638, MIR199A1, TMED1, C19orf38, KANK2, ENSG00000267082, RAB3D, TMEM205, CCDC159, AC024575.1,
EPOR, ELAVL3, ECSIT, ELOF1, ZNF833P, ENSG00000289985, ZNF441, ZNF491, AC008543.5, ZNF700, ENSG00000267179, ZNF20, ZNF136, AC018761.3, MIR5684, RNASEH2A, GCDH, SYCE2, CALR, DAND5, ENSG00000267598, AC011446.3, MRI1, MIR27A, MIR23A,
MIR24-2, BRME1, CC2D1A, RFX1, AC022098.4, MISP3, ENSG00000266913, ADGRE5, PKN1, GIPC1, DNAJB1, TECR, NDUFB7, ENSG00000268564, BRD4, AKAP8, AC005785.1, WIZ, ENSG00000269516, TPM4, ENSG00000279198, AP1M1, AC020911.3, KLF2-DT, EPS15L1,
ENSG00000289330, C19orf44, CALR3, TMEM38A, SMIM7, ENSG00000268790, F2RL3, NR2F6, BABAM1, ENSG00000269307, MRPL34, GTPBP3, TMEM221, COLGALT1, RPL18A, CCDC124, KCNN1, ENSG00000273654, IFI30, RAB3A, AC005759.1, PDE4C, IQCN, PGPEP1, GDF15,
MIR3189, SSBP4, ELL, KXD1, UBA52, REX1BD, CRTC1, UPF1, GDF1, CERS1, SUGP2, ARMC6, NR2C2AP, GMIP, ATP13A1, ZNF506, ENSG00000267581, ZNF253, ZNF682, ZNF737, ZNF708, LINC00664, ZNF429, ZNF730, ZNF254,
LINC00662, LINC02987, POP4, C19orf12, ENSG00000289030, ANKRD27, RGS9BP, NUDT19, ENSG00000267475, WDR88, AC008738.1, ENSG00000289378, CEBPG, CHST8, KCTD15, UBA2, ENSG00000269811, ENSG00000279971, GRAMD1A, USF2, FFAR3, AC002511.1, ENSG00000288731, ENSG00000289246, FFAR2,
AD000090.1, IGFLR1, HSPB6, PROSER3, PRODH2, KIRREL2, RN7SL402P, NFKBID, HCST, ENSG00000280023, POLR2I, ENSG00000279504, CAPNS1, ZFP82, AC092295.1, ZNF260, ZNF829, ZNF568, ZNF383, LINC01535, ZNF875, ZFP30, PPP1R14A, C19orf33, KCNK6,
CATSPERG, PSMD8, RYR1, HNRNPL, AC011455.1, CCER2, FBXO17, AC011455.6, ENSG00000268510, LRFN1, GMFG, SAMD4B, AC011445.2, PLEKHG2, SUPT5H, TIMM50, DLL3, SELENOV, EID2, FBL, PRX, SERTAD1, AC010271.2, SERTAD3, SERTAD3-AS1,
LTBP4, NUMBL, COQ8B, SNRPA, ACTMAP, RAB4B, ENSG00000171570, EGLN2, AXL, TGFB1, TMEM91, AC011462.4, EXOSC5, BCKDHA, B3GNT8, RPS19, ARHGEF1, RABAC1, ATP1A3, ENSG00000285505, ERF, ENSG00000268643, PAFAH1B3, PRR19, MEGF8,
ZNF576, IRGQ, SRRM5, ZNF428, PLAUR, ZNF235, PVR, MIR8085, GEMIN7, PPP1R37, ENSG00000267348, TRAPPC6A, BLOC1S3, ERCC1, FOSB, PPM1N, VASP, EML2, QPCTL, SNRPD2, SIX5, ENSG00000267395, DMPK, HIF3A, ENSG00000279161,
DACT3, DACT3-AS1, PRKD2, STRN4, SLC1A5, AC008622.2, ENSG00000269014, ARHGAP35, MIR3190, MIR3191, CCDC9, AC008532.1, SELENOW, LIG1, ZSWIM9, ZNF114, ENSG00000268186, TMEM143, KDELR1, SULT2B1, SPHK2, RPL18, AC022154.1, DBP, CA11,
TULP2, AC026803.1, AC026803.2, SAXO3, CGB7, ENSG00000283251, LIN7B, AC011450.1, ENSG00000268157, FLT3LG, ENSG00000273189, PRR12, SCAF1, PRMT1, CPT1C, AC011495.3, LOC105372435, FUZ, MED25, PTOV1, PTOV1-AS1, TBC1D17, AKT1S1, VRK3, ZNF473,
KCNC3, AC008655.2, POLD1, MYBPC2, ENSG00000289950, ASPDH, SYT3, SHANK1, CLEC11A, AC010325.2, KLK1, CTU1, CLDND2, ENSG00000269403, ENSG00000269388, LINC01530, SPACA6, PPP2R1A, ZNF480, AC010320.3, ZNF331, MYADM, ENSG00000228323, PPP1R12C, AC010327.8,
DNAAF3-AS1, SYT5, PTPRH, AC010327.5, AC010327.7, TMEM86B, BRSK1, KMT5C, AC020922.4, ENSG00000267706, AC020922.3, TMEM238, ZNF628, ENSG00000269859, NAT14, ZNF524, FIZ1, ZNF865, ZNF580, ZNF581, U2AF2, ZNF805, ZNF211, ENSG00000268750, ZNF587B,
ZNF417, ENSG00000269476, ZNF256, ZNF274, ZNF8-ERVK3-1, ZNF8-DT, ZNF8, ZNF497, ENSG00000252211, ENSG00000268230, ENSG00000269054, RNF225, ZNF324B, ZNF446, AC012313.7, TRIM28, RN7SL525P, UBE2M, ENSG00000267858, MZF1, RPL23AP79, TMEM18, TMEM18-DT, AC144450.1, MYT1L,
AC019118.2, AC010907.2, COLEC11, AC017053.1, RSAD2, CMPK2, AC007463.1, ENSG00000289191, ENSG00000236790, ENSG00000236008, ID2, ID2-AS1, MBOAT2, ENSG00000290023, ENSG00000243491, GRHL1, ENSG00000289033, AC104794.3, RRM2, HPCAL1, ODC1, ENSG00000257135, NOL10, RN7SL832P, AC092687.2,
PDIA6, KCNF1, SLC66A3, E2F6, AC012456.2, MIR3681, LOC100506474, DDX1, MYCN, MYCNOS, RN7SL104P, GACAT3, ENSG00000226041, AC010745.2, AC010745.4, AC104623.1, SMC6, GEN1, RDH14, TTC32, ENSG00000271991, LAPTM4A, ENSG00000223734, RHOB, ENSG00000290108,
AC023137.1, LDAH, AC115619.1, APOB, ENSG00000224361, ENSG00000279526, ATAD2B, UBXN2A, SF3B6, FAM228B, TP53I3, ITSN2, NCOA1, CENPO, PTRHD1, RAB10, GAREM2, HADHA, HADHB, SELENOI, ADGRF3, OTOF, CIMIP2C, KCNK3, MAPRE3,
AGBL5, AGBL5-AS1, OST4, EMILIN1, KHK, UCN, EIF2B4, SNX17, ZNF513, NRBP1, KRTCAP3, CCDC121, GPN1, LINC01460, MRPL33, BABAM2-AS2, FOSL2, ENSG00000227938, AC074011.1, RNA5SP89, LOC100505774, TRMT61B, CLIP4, ALK, YPEL5,
AC009305.1, GALNT14, EHD3, MEMO1, DPY30, ENSG00000288937, BIRC6, LTBP1, RASGRP3, ENSG00000119812, ENSG00000286415, VIT, STRN, PRKD3, ENSG00000289545, PIRAT1, RMDN2, CYP1B1, CYP1B1-AS1, RNU6-951P, ATL2, HNRNPLL, GEMIN6, DHX57, MORN2,
ARHGEF33, LOC375196, SOS1, SLC8A1, LINC01914, LOC107985876, AC010883.3, AC010883.1, DYNC2LI1, LRPPRC, ENSG00000288707, PPM1B, ENSG00000273106, ENSG00000285542, SLC3A1, PREPL, CAMKMT, SIX3, SIX3-AS1, SIX2, ENSG00000228481, RPL36AP14, CRIPT, PIGF, ENSG00000279254,
SOCS5, ENSG00000222005, ENSG00000239332, TTC7A, MCFD2, CALM2, ENSG00000273269, AC073283.2, MSH2, FOXN2, LOC105374593, NRXN1, PSME4, ACYP2, SPTBN1, RNU6-433P, RTN4, ENSG00000227799, RPS27A, CLHC1, CCDC88A, EFEMP1, CCDC85A, PUS10, PEX13,
SANBR, ENSG00000212978, DEMA1, FAM161A, ENSG00000289247, COMMD1, B3GNT2, AC092155.1, EHBP1, ENSG00000233716, UGP2, ENSG00000289943, AC012368.1, ENSG00000288932, SERTAD2, CEP68, LINC02245, SPRED2, LOC105369167, LINC03050, LOC101927661, LINC01829, PNO1, DNAAF10, CNRIP1,
AAK1, SMANTIS, PCYOX1, TIMCC, AC022201.2, ENSG00000235035, LINC01143, VAX2, ENSG00000277764, NAGK, AC007881.3, MCEE, MPHOSPH10, ZNF638, ENSG00000289615, PRADC1, CCT7, FBXO41, ALMS1, ENSG00000285068, TPRKB, TET3, MTHFD2, AC073263.2, WDR54,
ENSG00000159239, C2orf81, RTKN, PCGF1, TLX2, AUP1, HTRA2, HK2, TACR1-AS1, TACR1, MRPL19, LRRTM1, DNAH6, AC022210.2, MAT2A, GGCX, VAMP8, VAMP5, SFTPB, ENSG00000203363, RNU1-38P, ATOH8, ENSG00000229498, POLR1A, PTCD3,
CHMP3, RPIA, EIF2AK3, ZNF514, ZNF2, ENSG00000289685, ZNF892, ENSG00000289370, AC012307.1, TMEM127, CIAO1, AC021188.1, LOC105373496, CNNM3, ENSG00000289135, ACTR1B, LOC124900516, TMEM131, MGAT4A, TSGA10, AC079447.1, C2orf15, TXNDC9, EIF5B, LINC01104,
PDCL3, TBC1D8, TBC1D8-AS1, RNF149, MIR5696, CREG2, TGFBRAP1, FHL2, GCC2, MTLN, AC017002.6, TMEM87B, AC093675.1, FBLN7, ZC3H6, POLR1B, ENSG00000236255, DBI, C2orf76, TMEM37, SCTR-AS1, RALB, AC067960.1, ENSG00000286481, BIN1,
LIMS2, GPR17, SFT2D3, UGGT1, ENSG00000289982, RNA5SP103, MED15P5, VMA22, IMP4, ENSG00000276460, GPR39, MGAT5, CCNT2, ENSG00000224043, R3HDM1, ZRANB3, MCM6, HNMT, ZEB2, ENSG00000273537, ENSG00000277444, AC018678.1, LYPD6, MMADHC, MMADHC-DT,
RND3, AC104777.1, RIF1, CACNB4, AC079790.1, FMNL2, ARL6IP6, PRPF40A, RPRM, GALNT13, GPD2, GALNT5, ACVR1, UPP2, DAPL1, TANC1, ENSG00000213189, MIR6888, MARCHF7, AC009961.1, AC009961.4, LINC02478, RBMS1, PSMD14-DT, FAP,
GCA, FIGN, AC019197.1, SCN2A, CSRNP3, TTC21B, RN7SKP152, SCN9A, SCN7A, ENSG00000254552, B3GALT1, AC073050.1, KLHL41, MYO3B, MYO3B-AS1, ERICH2, ENSG00000234350, GAD1, AC007405.2, GORASP2, DCAF17, METTL8, SLC25A12, HAT1, MAP3K20,
LINC01960, CIRSR, SCRN3, GPR155, ENSG00000226853, WIPF1, AC010894.3, CHRNA1, CHN1, ATP5MC3, HOXD3, LOC105373757, AC074286.1, HNRNPA3, AC079305.3, MIR4444-1, NFE2L2, AC079305.1, PDE11A, RBM45, OSBPL6, SESTD1, AC068196.1, ITGA4, NCKAP1,
NUP35, AC093639.1, AC093639.2, ZNF804A, LOC105373780, FAM171B, TFPI, GULP1, COL3A1, COL5A2, PMS1, AKAP19, HIBCH, INPP1, NAB1, AC006460.2, GLS, AC005540.1, MYO1B, MYO1B-AS1, CAVIN2, ENSG00000233766, TMEFF2, SLC39A10, DNAH7,
STK17B, HECW2, ANKRD44, ENSG00000225979, HSPD1, MOB4, TYW5, MAIP1, CLK1, NIF3L1, PPIL3, ORC2, ENSG00000183308, CFLAR, CFLAR-AS1, STRADB, TRAK2, TMEM237, AC007279.2, MPP4, CDK15, BMPR2, AC064836.3, ENSG00000289490, NBEAL1,
ABI2, AC080075.1, NRP2, ENSG00000227946, CMKLR2, ZDBF2, FASTKD2, MDH1B, METTL21A, CCNYL1, IDH1, IDH1-AS1, PIKFYVE, PTH2R, MAP2, ACADL, RNA5SP119, IKZF2, AC079610.1, SPAG16, ENSG00000196096, BARD1, ABCA12, AC012462.2, PECR,
TMEM169, MARCHF4, RNA5SP120, TNS1, PNKD, CTDSP1, AC021016.3, PLCD4, BCS1L, ZNF142, RNF25, STK36, CDK5R2, LINC01494, MIR375, CFAP65-AS1, CNPPD1, ENSG00000290093, ABCB6, STK16, GLB1L, TUBA4A, DNAJB2, MIR153-1, AC114803.1,
PTPRN, DNPEP, DNPEP-AS1, DES, SPEG, SPEGNB, ASIC4, CHPF, TMEM198, INHA, OBSL1, AC009955.2, CT75, FARSB, CUL3, DOCK10, AC062015.1, AGFG1, PID1, LOC124907995, FBXO36, SLC16A14, SP110, HTR2B, ARMC9,
AC017104.1, PTMA, ENSG00000289018, NPPC, CHRND, ENSG00000237126, GIGYF2, DGKD, HJURP, ARL4C, RNU7-127P, AC084030.1, LRRFIP1, AC012076.1, RAMP1, LOC124900521, SCLY, ESPNL, HES6, ASB1, ENSG00000286307, HDAC4, HDAC4-AS1, LINC02991, COPS9,
GPC1, RNPEPL1, KIF1A, UICLM, AC093585.1, MTERF4, ENSG00000289253, ING5, SOX12, TRIB3, TBC1D20, CSNK2A1, FAM110A, SNPH, SDCBP2, FKBP1A, ENSG00000274322, MIR6869, NSFL1C, ZNF343, ENSG00000256566, NOP56, MIR1292, ENSG00000241690, C20orf141,
PTPRA, HSPA12B, CDC25B, LINC01730, AP5S1, SMOX, CDS2, RNU1-55P, LRRN4, TMX4, ENSG00000229766, ENSG00000182621, PLCB4, PAK5, ANKEF1, AL354824.1, SNAP25, SNAP25-AS1, ENSG00000289505, ESF1, NDUFAF5, FLRT3, DSTN, SNX5, MGME1,
ZNF133, SEC23B, DTD1, LINC00652, LCDR, NAA20, RN7SL690P, INSM1, KIZ, ENSG00000279164, NXT1, GZF1, SYNDIG1, AL157413.1, ACSS1, PYGB, ABHD12, GINS1, NINL, HM13-AS1, ID1, ENSG00000289875, MIR3193, FOXS1, TTLL9,
ASXL1, AL034550.1, NOL4L, ENSG00000286311, AL133343.1, CBFA2T2, ACTL10, PXMP4, ZNF341, LOC124904890, CHMP4B, ZNF341-AS1, ASIP, AHCY, PIGU, TP53INP2, GGT7, PROCR, ENSG00000279253, SPAG4, RBM39, ENSG00000289872, LOC124904972, PHF20, RNU4-40P,
SCAND1, AL035420.1, AL035420.3, DLGAP4, TGIF2, TGIF2-RAB5IF, RAB5IF, RBL1, AL136172.1, SRC, VSTM2L, TTI1, RPRD1B, AL391095.3, ADIG, ENSG00000289012, PPP1R16B, MAFB, PLCG1, PLCG1-AS1, ZHX3, EMILIN3, L3MBTL1, FITM2, TTPAL,
CCN5, LINC01260, AL118522.1, RBPJL, RNU6ATAC38P, CTSA, NEURL2, PLTP, PCIF1, SLC35H1, LOC124904917, ELMO2, SLC2A10, ZMYND8, ENSG00000289848, ENSG00000289895, RNU6-563P, AL354813.1, SULF2, AL357558.1, ENSG00000287335, AL049541.2, AL035106.1, SNORD12, ENSG00000277967,
KCNB1, SLC9A8, RNF114, PEDS1-UBE2V1, PEDS1, AL161937.1, LINC01275, LINC01273, LINC01270, LINC01271, PTPN1, AL133230.1, RIPOR3, RIPOR3-AS1, BCAS4, ADNP, ADNP-AS1, ENSG00000199218, ZNF217, PFDN4, AL133232.1, CTCFL, LINC01711, AL121917.2, GNAS,
NELFCD, ENSG00000285091, PRELID3B, PPP1R3D, FAM217B, MIR3195, LSM14B, ENSG00000289236, SS18L1, HRH3, ENSG00000130703, AL354836.1, RPS21, RPS21-DT, CABLES2, AL450469.1, ENSG00000277496, AL357033.3, OGFR, OGFR-AS1, MIR124-3, BIRC7, MIR3196, NKAIN4, ARFGAP1,
PTK6, FNDC11, STMN3, TNFRSF6B, TCEA2, AL355803.1, OPRL1, LKAAEAR1, HSPA13, AF127577.3, AJ009632.1, MIR99AHG, AP001172.2, LINC01549, AP000477.2, JAM2, ADAMTS5, LINC00189, ENSG00000156273, TIAM1, SCAF4, AP000255.1, MIS18A, URB1, ENSG00000256073,
SYNJ1, PAXBP1-AS1, IFNAR1, ENSG00000289238, GART, SON, DONSON, CRYZL1, ENSG00000237945, SLC5A3, MRPS6, ENSG00000272657, AP000317.1, RCAN1, ENSG00000288711, LINC00160, LINC01426, ENSG00000230212, MORC3, AP000692.2, HLCS, TTC3, DSCR9, RN7SL678P, AP001432.1,
VPS26C, AP001412.1, DYRK1A, AP001437.1, AP001437.2, ENSG00000205622, ENSG00000235888, ENSG00000237609, PSMG1, GET1, ENSG00000227702, ZBTB21, ZNF295-AS1, PDE9A, AP001628.2, WDR4, NDUFV3, AP001046.1, LINC01679, HSF2BP, RRP1B, PDXK, AATBC, RNU6-859P, TRAPPC10,
AP001062.3, UBE2G2, ENSG00000236519, SUMO3, PTTG1IP, ENSG00000289009, ADARB1, SSR4P1, ENSG00000288842, SLC19A1, AJ011931.2, PCBP3, LOC101928796, COL6A2, LSS, MCM3AP-AS1, C21orf58, LOC128092249, PRMT2, XKR3, IL17RA, ADA2, SLC25A18, BCL2L13, MIR3198-1,
MIR648, MICAL3, DGCR2, AC004471.1, SLC25A1, UFD1-AS1, C22orf39, UFD1, CDC45, CLDN5, SEPTIN5, TXNRD2, COMT, ARVCF, TANGO2, DGCR8, MIR1286, PRODHLP, KLHL22, AC007731.3, CCDC74BP1, CRKL, THAP7, THAP7-AS1, P2RX6,
ENSG00000284130, LRRC74B, ENSG00000206145, ENSG00000290799, UBE2L3, YDJC, CCDC116, PPIL2, YPEL1, MAPK1, PPM1F, ENSG00000224086, IGLV4-69, ENSG00000253242, IGLV6-57, RSPH14, LOC124900476, ZNF70, CABIN1, ADORA2A, AP000355.1, KIAA1671, AL022323.5, AL022323.2, LRP5L,
CRYBB2P1, HPS4, SRRD, TFIP11, TFIP11-DT, CRYBB1, ENSG00000226912, MIAT, Z99774.1, MIATNB, ENSG00000276991, ENSG00000231369, LINC01638, LOC105372980, ENSG00000289489, ENSG00000227838, PITPNB, TTC28-AS1, ENSG00000277460, HSCB, CHEK2, ZNRF3-AS1, AL031186.1, AC000035.1, NIPSNAP1,
CABP7, CABP7-DT, MTMR3, LIF-AS1, CASTOR1, TBC1D10A, RNF215, GAL3ST1, PES1, TCN2, SLC35E4, OSBP2, MORC2-AS1, SMTN, LIMK2, DRG1, EIF4ENIF1, AL096701.4, PISD, YWHAH, YWHAH-AS1, ENSG00000230866, TOM1, AL008635.1, Z82244.2,
HMOX1, MCM5, ENSG00000288777, MB, APOL2, Z82215.1, MYH9, MYH9-DT, TXN2, FOXRED2, EIF3D, MPST, TST, SSTR3, RAC2, CARD10, AL022315.1, PDXP-DT, PDXP, LGALS1, H1-0, GCAT, ANKRD54, EIF3L, JOSD1,
GTPBP1, NPTXR, CBX6, APOBEC3D, RPL3, SYNGR1, RPS19BP1, GRAP2, ADSL, ENSG00000284431, SGSM3, CHADL, RANGAP1, ZC3H7B, TEF, CSDC2, LOC105373044, DESI1, XRCC6, CCDC134, SREBF2, CENPM, SMIM45, SEPTIN3, NAGA,
Z99716.2, LINC01315, NFAM1, POLDIP3, Z93241.1, RNU12, ARFGAP3, PACSIN2, BIK, TSPO, Z82214.1, SCUBE1-AS1, RTL6, PRR5, PRR5-ARHGAP8, AL008718.2, ATXN10, LOC730668, ENSG00000231711, ENSG00000241990, ENSG00000197182, MIR3619, MIRLET7A3, MIR4763, MIRLET7B,
TRMU, CELSR1, ENSG00000288754, GRAMD4, TBC1D22A, ENSG00000226954, AL671710.1, BX539320.1, PIM3, MIR6821, IL17REL, TRABD, SELENOO, TRABD-AS1, PPP6R2, SBF1, U62317.2, SCO2, TYMP, KLHDC7B, CHKB, CHKB-DT, ENSG00000251322, ITPR1, ITPR1-DT,
BHLHE40, BHLHE40-AS1, ARL8B, AC077690.1, LMCD1, ENSG00000227110, ENSG00000199815, LOC124900561, ENSG00000235338, CPNE9, OGG1, TTLL3, IL17RC, ENSG00000288550, CRELD1, PRRT3-AS1, CIDECP1, TATDN2, ENSG00000289763, HRH1, ATG7, VGLL4, PPARG, TMEM40, IQSEC1,
ENSG00000228242, ENSG00000290044, LINC01267, COLQ, AC027129.1, HACL1, BTD, ANKRD28, AC090945.1, LINC00690, KCNH8, SGO1, ENSG00000231304, NKIRAS1, THRB, ENSG00000228791, NEK10, AC099535.2, RBMS3, RBMS3-AS3, TGFBR2, KLHL25P1, STT3B, OSBPL10, ZNF860,
CMTM7, CRTAP, UBP1, CLASP2, ACAA1, SLC22A13, ENSG00000284669, CSRNP1, SLC25A38, AC104850.2, MYRIP, ENSG00000223797, ZNF620, CTNNB1, ULK4, SS18L2, ZBTB47, ENSG00000230084, LOC124906232, C3orf86P, ZKSCAN7, TMEM42, MIR564, LIMD1, LZTFL1,
CCR3, NBEAL2, SETD2, ENSG00000227398, PTPN23, PTPN23-DT, ELP6, SMARCC1, DHX30, MAP4, RPS27P30, CDC25A, ZNF589, TREX1, SHISA5, COL7A1, UQCRC1, SLC26A6, ENSG00000228350, IP6K2, PRKAR2A, PRKAR2A-AS1, SLC25A20, ENSG00000285416, WDR6,
NDUFAF3, DALRD3, MIR191, C3orf62, USP4, DAG1, BSN, BSN-DT, AMIGO3, INKA1, MIR5193, UBA7, TRAIP, MON1A, RBM6, GNAI2, U73169.1, LINC03143, HYAL3, NAA80, HYAL1, TUSC2, RASSF1, RASSF1-AS1, CACNA2D2,
HEMK1, AC096920.1, CISH, MAPKAPK3, MANF, ENSG00000288988, RNU6ATAC29P, IQCF6, PARP3, RRP9, PCBP4, ABHD14B, ABHD14A-ACY1, ABHD14A, ACY1, ENSG00000285685, POC1A, TWF2-DT, TWF2, DNAH1, PHF7, BAP1, GLT8D1, SPCS1, SFMBT1,
ENSG00000280417, PRKCD, SELENOK, ENSG00000289063, ENSG00000286353, ENSG00000240708, TASOR, ARHGEF3, APPL1, HESX1, RPS8P5, ENSG00000174840, AC092418.2, ABHD6, KCTD6, AC116036.2, PTPRG, CADPS, ATXN7, SCAANT1, PRICKLE2-AS1, PRICKLE2-AS3, PRICKLE2, ADAMTS9, ENSG00000203647
